# proton-transporting ATP synthase complex assembly

Organism: Canis lupus familiaris
Source: Gene Ontology annotations
Aspect: biological process
Evidence codes: IEA electronic annotation

The aggregation, arrangement and bonding together of a proton-transporting ATP synthase (also known as F-type ATPase), a two-sector ATPase found in the inner membrane of mitochondria and chloroplasts, and in bacterial plasma membranes.

Genes annotated directly (1):
- ATPAF2 (ATP synthase mitochondrial F1 complex assembly factor 2): involved in, IEA

Further genes annotated to more specific terms (6):
ATPAF1, ATP5F1D, A0A8I3Q5E4, FMC1, OXA1L, ATP23

Identifier: GO:0043461
Synonyms: F-type ATPase complex assembly
Parent terms: is a proton-transporting two-sector ATPase complex assembly
Child terms with annotated genes: mitochondrial proton-transporting ATP synthase complex assembly (7)
